# Peritrophic_membrane

Organism: Homo sapiens
Source: Enrichr library Jensen TISSUES
Set type: genes or proteins expressed in a tissue or cell type
Resource: http://tissues.jensenlab.org/

Genes (10):
PRSS58 PIF1 PRH2 CHIA TSLIG2 MFF STRBP ARF4 VEZF1 PRH1
